GO term: interleukin-15-mediated signaling pathway
Species: Rattus norvegicus
Database: Gene Ontology annotations
Description: The series of molecular signals initiated by interleukin-15 binding to its receptor on the surface of a target cell, and ending with the regulation of a downstream cellular process, e.g. transcription.
Identifier: GO:0035723
Synonyms: IL-15-mediated signaling pathway; interleukin-15-mediated signalling pathway
Parent terms: is a cytokine-mediated signaling pathway; part of cellular response to interleukin-15
Aspect: biological process
Evidence codes: IBA biological aspect of ancestor; IEA electronic annotation; ISO sequence orthology; ISS sequence or structural similarity

Genes annotated directly (10):
- Cd4 (Cd4 molecule): involved in, IBA; IEA; ISO
- Il15 (interleukin 15): involved in, ISS; ISO
- Il15ra (interleukin 15 receptor subunit alpha): involved in, IEA; IBA; ISO
- Il2rb (interleukin 2 receptor subunit beta): involved in, ISS; ISO
- Il2rg (interleukin 2 receptor subunit gamma): involved in, ISO
- Jak1 (Janus kinase 1): involved in, IEA; ISO
- Jak3 (Janus kinase 3): involved in, ISO
- Plcb1 (phospholipase C beta 1): involved in, IEA; ISO
- Stat3 (signal transducer and activator of transcription 3): involved in, IEA; ISO
- Stat5a (signal transducer and activator of transcription 5A): involved in, ISO
